EICBP.B binding targets
Arabidopsis thaliana, Plant Cistrome DAP-seq (O'Malley et al. 2016)

Family: CAMTA
Product: ethylene induced calmodulin binding protein
GEO sample: GSM1925268
Assay: DAP-seq on native, methylated leaf genomic DNA
Peaks: 2776
Target rule: peak summit from 1,000 bp upstream to 200 bp downstream of the gene start

Genes with a peak near their start (1361):
4CL5, ABCA10, ABCA9, ABCB26, ABCB3, ABCG15, ABCG35, ABCI21, ACA4, ACA8, ACD2, ACHT2, ACR7, ACR8, ACS9, ADF3, ADR1, ADT4, AGL43, AGL49, AGL50, AGL52, AGL75, AGO6, AGP1,
AGP15, AGP2, AGP20, AKR4C8, ALA3, ALC, ALDH3H1, ALE2, AMY2, ANL2, AOC3, AP4.3A, APC2, APK4, APL, ARC5, ARF10, ARL1, ARLA1C, ARR9, ASAT1, ASG1, AT1G01453, AT1G01490, AT1G02270,
AT1G02660, AT1G02670, AT1G02810, AT1G03260, AT1G03270, AT1G03515, AT1G03730, AT1G04150, AT1G04210, AT1G04230, AT1G04430, AT1G04470, AT1G05020, AT1G05340, AT1G05575, AT1G05925, AT1G05930, AT1G05990, AT1G06990, AT1G07128, AT1G07870, AT1G08940, AT1G09160, AT1G09195, AT1G09200,
AT1G09575, AT1G10340, AT1G10720, AT1G10770, AT1G10865, AT1G11090, AT1G11700, AT1G11770, AT1G11880, AT1G12380, AT1G13360, AT1G13380, AT1G13810, AT1G13820, AT1G14470, AT1G14549, AT1G14550, AT1G14770, AT1G15002, AT1G15010, AT1G15150, AT1G15730, AT1G15740, AT1G16000, AT1G16250,
AT1G16350, AT1G16750, AT1G17145, AT1G17620, AT1G17790, AT1G18210, AT1G18270, AT1G18280, AT1G18700, AT1G19210, AT1G20100, AT1G20110, AT1G20920, AT1G21080, AT1G21380, AT1G21395, AT1G22410, AT1G22510, AT1G22660, AT1G22930, AT1G23149, AT1G23150, AT1G23350, AT1G23710, AT1G24200,
AT1G25240, AT1G25682, AT1G26690, AT1G27200, AT1G27400, AT1G27930, AT1G28280, AT1G28281, AT1G28375, AT1G28600, AT1G28690, AT1G29250, AT1G30630, AT1G30640, AT1G30720, AT1G30730, AT1G31380, AT1G31750, AT1G31790, AT1G31920, AT1G32690, AT1G32700, AT1G32920, AT1G32928, AT1G42470,
AT1G44130, AT1G44830, AT1G45110, AT1G48280, AT1G48430, AT1G48440, AT1G48953, AT1G48960, AT1G49032, AT1G49900, AT1G50450, AT1G50660, AT1G51055, AT1G51080, AT1G51920, AT1G53350, AT1G55525, AT1G56140, AT1G58220, AT1G59850, AT1G59860, AT1G59910, AT1G59960, AT1G61460, AT1G61470,
AT1G62420, AT1G62870, AT1G63130, AT1G63860, AT1G64065, AT1G64760, AT1G65070, AT1G65080, AT1G65240, AT1G65250, AT1G65486, AT1G65490, AT1G65510, AT1G65845, AT1G65850, AT1G66245, AT1G66500, AT1G66510, AT1G66553, AT1G66760, AT1G66870, AT1G67000, AT1G67360, AT1G67785, AT1G67792,
AT1G67850, AT1G67856, AT1G68140, AT1G68526, AT1G68670, AT1G70150, AT1G70390, AT1G70420, AT1G70600, AT1G70790, AT1G70970, AT1G71070, AT1G71865, AT1G72210, AT1G72416, AT1G72790, AT1G73160, AT1G73200, AT1G73340, AT1G73580, AT1G73710, AT1G73850, AT1G74929, AT1G74990, AT1G75230,
AT1G76120, AT1G76140, AT1G76370, AT1G76700, AT1G76740, AT1G76830, AT1G76970, AT1G77060, AT1G77145, AT1G77480, AT1G77500, AT1G77765, AT1G78040, AT1G78280, AT1G78420, AT1G78790, AT1G79080, AT1G79290, AT1G79300, AT1G79510, AT1G79720, AT1G80170, AT1G80720, AT2G01023, AT2G03240,
AT2G04795, AT2G05518, AT2G15325, AT2G17660, AT2G17845, AT2G18630, AT2G18860, AT2G19880, AT2G19910, AT2G20635, AT2G21190, AT2G21500, AT2G21510, AT2G21780, AT2G22241, AT2G22600, AT2G22760, AT2G23100, AT2G23110, AT2G23118, AT2G23120, AT2G24130, AT2G24330, AT2G24600, AT2G25250,
AT2G25460, AT2G25610, AT2G25690, AT2G25870, AT2G27260, AT2G28690, AT2G28725, AT2G28730, AT2G30115, AT2G30362, AT2G30985, AT2G30990, AT2G31335, AT2G31370, AT2G31730, AT2G32150, AT2G32210, AT2G32970, AT2G33180, AT2G33509, AT2G33510, AT2G33847, AT2G34300, AT2G34510, AT2G34930,
AT2G35080, AT2G35090, AT2G35290, AT2G35637, AT2G35760, AT2G36770, AT2G37585, AT2G37930, AT2G38370, AT2G38410, AT2G38420, AT2G38480, AT2G38660, AT2G38680, AT2G39110, AT2G39805, AT2G40004, AT2G40270, AT2G40430, AT2G40820, AT2G41990, AT2G42080, AT2G42360, AT2G42420, AT2G42885,
AT2G42930, AT2G43240, AT2G43310, AT2G43320, AT2G44500, AT2G44735, AT2G44860, AT2G44970, AT2G45590, AT2G45750, AT2G45910, AT2G45990, AT2G46060, AT2G46290, AT2G46520, AT2G46995, AT2G47115, AT2G47410, AT2G47830, AT2G47844, AT2G47850, AT3G01202, AT3G01210, AT3G01580, AT3G01820,
AT3G01830, AT3G01940, AT3G01950, AT3G02420, AT3G02468, AT3G02500, AT3G02840, AT3G02880, AT3G03010, AT3G03020, AT3G03130, AT3G03140, AT3G03150, AT3G03160, AT3G03272, AT3G03280, AT3G04525, AT3G04640, AT3G04650, AT3G04750, AT3G04930, AT3G05500, AT3G05830, AT3G06220, AT3G06280,
AT3G06520, AT3G06750, AT3G06760, AT3G06780, AT3G07170, AT3G07195, AT3G07400, AT3G07580, AT3G07590, AT3G07790, AT3G08943, AT3G08947, AT3G08960, AT3G09060, AT3G09580, AT3G09585, AT3G09590, AT3G10290, AT3G10300, AT3G10595, AT3G10815, AT3G10820, AT3G11120, AT3G11130, AT3G11420,
AT3G12320, AT3G13230, AT3G13440, AT3G13600, AT3G13882, AT3G13930, AT3G14200, AT3G14240, AT3G14595, AT3G14870, AT3G14960, AT3G15055, AT3G15200, AT3G15350, AT3G15530, AT3G16310, AT3G16330, AT3G16350, AT3G16510, AT3G16800, AT3G17550, AT3G17560, AT3G17770, AT3G17780, AT3G18350,
AT3G18560, AT3G18950, AT3G19340, AT3G19540, AT3G19970, AT3G20340, AT3G21140, AT3G21215, AT3G21320, AT3G21610, AT3G21660, AT3G21781, AT3G22440, AT3G24030, AT3G24040, AT3G24715, AT3G25430, AT3G25600, AT3G25870, AT3G26115, AT3G26440, AT3G26580, AT3G27050, AT3G27220, AT3G27540,
AT3G29000, AT3G29010, AT3G30300, AT3G41979, AT3G42150, AT3G44326, AT3G46070, AT3G46080, AT3G47010, AT3G47020, AT3G47040, AT3G47080, AT3G47510, AT3G47890, AT3G48030, AT3G48980, AT3G49540, AT3G49710, AT3G49720, AT3G49990, AT3G50270, AT3G50910, AT3G51890, AT3G51950, AT3G52605,
AT3G52742, AT3G52748, AT3G52800, AT3G53360, AT3G53730, AT3G54000, AT3G55430, AT3G56020, AT3G56350, AT3G56360, AT3G56470, AT3G56880, AT3G56891, AT3G57450, AT3G57930, AT3G57940, AT3G58270, AT3G59080, AT3G59440, AT3G59620, AT3G59840, AT3G59910, AT3G60180, AT3G60660, AT3G60710,
AT3G60897, AT3G60910, AT3G60920, AT3G61080, AT3G61260, AT3G61389, AT3G61390, AT3G61980, AT3G62010, AT3G62220, AT3G62260, AT3G62710, AT3G62820, AT3G63090, AT3G63480, AT4G01000, AT4G01090, AT4G01245, AT4G01290, AT4G01575, AT4G01810, AT4G01985, AT4G02120, AT4G02200, AT4G02405,
AT4G02830, AT4G03600, AT4G03610, AT4G05018, AT4G09630, AT4G09640, AT4G09965, AT4G09970, AT4G11393, AT4G11985, AT4G12432, AT4G14310, AT4G14315, AT4G14370, AT4G14490, AT4G14500, AT4G15470, AT4G16155, AT4G17100, AT4G17453, AT4G17670, AT4G17720, AT4G18060, AT4G18070, AT4G18950,
AT4G19200, AT4G19420, AT4G19440, AT4G19770, AT4G20040, AT4G20830, AT4G20860, AT4G21570, AT4G21740, AT4G21820, AT4G21895, AT4G21926, AT4G22160, AT4G22350, AT4G22360, AT4G23000, AT4G23515, AT4G23860, AT4G23960, AT4G24110, AT4G24370, AT4G24380, AT4G24565, AT4G24644, AT4G25210,
AT4G25550, AT4G25670, AT4G25672, AT4G25680, AT4G25690, AT4G25692, AT4G26555, AT4G26810, AT4G27350, AT4G27390, AT4G27395, AT4G27400, AT4G27415, AT4G27530, AT4G27652, AT4G27654, AT4G27657, AT4G27840, AT4G28000, AT4G28450, AT4G28460, AT4G29440, AT4G29780, AT4G30020, AT4G30060,
AT4G30320, AT4G30350, AT4G30390, AT4G30600, AT4G30650, AT4G30780, AT4G30845, AT4G31000, AT4G32020, AT4G32060, AT4G32340, AT4G32342, AT4G32350, AT4G32530, AT4G32680, AT4G33080, AT4G33170, AT4G33180, AT4G33920, AT4G33985, AT4G34150, AT4G35110, AT4G35380, AT4G35655, AT4G36000,
AT4G36190, AT4G36230, AT4G37895, AT4G38700, AT4G38900, AT4G39320, AT4G39550, AT4G39700, AT4G39820, AT4G39830, AT4G39840, AT4G39880, AT4G39900, AT5G01050, AT5G01542, AT5G01610, AT5G01670, AT5G01710, AT5G01712, AT5G01750, AT5G01950, AT5G02740, AT5G03204, AT5G03350, AT5G03360,
AT5G03560, AT5G03620, AT5G03890, AT5G04500, AT5G04520, AT5G05200, AT5G05210, AT5G05320, AT5G05330, AT5G05370, AT5G05720, AT5G06755, AT5G06770, AT5G07080, AT5G07310, AT5G07600, AT5G07610, AT5G08240, AT5G08760, AT5G09370, AT5G10130, AT5G10690, AT5G10695, AT5G10750, AT5G10900,
AT5G10910, AT5G11230, AT5G11360, AT5G11370, AT5G11650, AT5G11680, AT5G11770, AT5G11780, AT5G13200, AT5G13310, AT5G13610, AT5G13760, AT5G13970, AT5G13980, AT5G14480, AT5G15340, AT5G15640, AT5G16200, AT5G16220, AT5G16360, AT5G16410, AT5G16420, AT5G16550, AT5G17350, AT5G17840,
AT5G17847, AT5G18400, AT5G18403, AT5G19070, AT5G19240, AT5G19250, AT5G19480, AT5G20225, AT5G21960, AT5G22180, AT5G22520, AT5G22580, AT5G23130, AT5G23280, AT5G23590, AT5G23600, AT5G24070, AT5G24430, AT5G24580, AT5G24593, AT5G24810, AT5G24820, AT5G25425, AT5G25440, AT5G25450,
AT5G27920, AT5G28300, AT5G33390, AT5G35380, AT5G36925, AT5G37540, AT5G37550, AT5G38780, AT5G39580, AT5G39581, AT5G39785, AT5G40150, AT5G40340, AT5G40645, AT5G40860, AT5G41190, AT5G41390, AT5G41750, AT5G42050, AT5G42320, AT5G42570, AT5G42740, AT5G42950, AT5G43450, AT5G43455,
AT5G43460, AT5G43620, AT5G43930, AT5G45190, AT5G45210, AT5G45350, AT5G45630, AT5G45740, AT5G45745, AT5G46010, AT5G46170, AT5G46320, AT5G46325, AT5G46380, AT5G46390, AT5G46550, AT5G46780, AT5G46910, AT5G47070, AT5G47229, AT5G47400, AT5G47860, AT5G48335, AT5G49280, AT5G49500,
AT5G49555, AT5G49760, AT5G50880, AT5G50890, AT5G50900, AT5G52050, AT5G52410, AT5G52760, AT5G52960, AT5G53310, AT5G53570, AT5G54520, AT5G54700, AT5G54980, AT5G55040, AT5G55045, AT5G55110, AT5G55210, AT5G55220, AT5G55670, AT5G55893, AT5G56160, AT5G56240, AT5G56410, AT5G56865,
AT5G57100, AT5G57123, AT5G57610, AT5G58120, AT5G58640, AT5G58720, AT5G59060, AT5G59100, AT5G59400, AT5G59960, AT5G59970, AT5G60070, AT5G60350, AT5G60370, AT5G60460, AT5G60760, AT5G61510, AT5G62130, AT5G62440, AT5G62460, AT5G62510, AT5G62570, AT5G62620, AT5G62760, AT5G62770,
AT5G63520, AT5G63620, AT5G63690, AT5G63905, AT5G64120, AT5G64190, AT5G64395, AT5G64400, AT5G64450, AT5G64710, AT5G64790, AT5G64870, AT5G64880, AT5G64910, AT5G65205, AT5G65220, AT5G65290, AT5G65360, AT5G65370, AT5G65440, AT5G67455, AT5G67488, AT5G67510, ATBET12, ATCRT1,
ATDUF1, ATE1, ATERDJ3A, ATGSTF13, ATI1, ATKDSA2, ATMAP65-6, ATOEP16-2, ATS9, ATTPPA, ATVPS33, AUL1, AVP1, BAG7, BAM1, BAM7, BAP1, BAP2, BBX10, BBX9, BCAT3, BCB, BEN1, BET10, BETAG4,
BGAL1, BME3, BON3, BPA1, BPS3, BRCA1, BSK6, BSU1, BT4, BTI2, BUB3.1, BUB3.2, BUG22, BZIP24, BZIP28, BZIP60, CAF1a, CAM2, CAM3, CAMBP25, CAT6, CAT7, CBF4, CBL8, CBP60G,
CBSX4, CCA1, CCD8, CCMH, CCP3, CCR4, CDC27a, CDPK6, CDS5, CEN2, CEP1, CIPK9, CKA2, ckl12, CML23, CNGC4, CNGC7, COBL8, COG0212, COL3, COP1, CP31B, CPK1, CPK15, CPK2,
CPK29, Cpn60beta3, CPUORF47, CRF6, CRK13, CRK40, CRT1, CSLD2, CSLD3, CUC1, CYCD3;2, CYCD3;3, CYP38, CYP82G1, CYP97A3, DAF1, DBE1, DEL2, DEP, DER2.1, DIC2, DIP2, DOT1, DOT3, DPB2,
DRB4, DREB26, DREB2B, DRM3, DRT112, ECT7, EDA6, EDD1, EDR1, EIF4A1, EIN3, EMB1135, emb1381, emb2170, EMB2423, EMB3126, EMF1, EML4, ENODL17, ENODL2, ERD7, ERF11, ERF7, ERL1, ESP1,
ESP3, EULS3, EXLA1, EXLA3, EXPA12, EXPA9, FAB1D, FACE2, FAD6, FAR1, FdC1, FER1, FHL, FHY1, FKBP15-1, FLA1, FLA10, FRUCT5, GAD, GAD4, GASA2, GASA3, GATA1, GATA11, GATL10,
GAUT15, GAUT7, GBF4, GCL1, GDI2, GGPS1, GH9B7, GILP, GLB3, GLCAK, GLDP2, GLP4, GLP5, GLR2.8, GLX1, GLX2-4, GPAT7, GPX8, GRF8, GRF9, GSL05, GSL10, GSL8, GTE3, GulLO3,
HB-7, HB20, HB26, HB27, HB33, HEC1, HEMA1, HEMC, HHP2, HINT4, HIR2, HOS1, HR1, HSF A4A, HSP90.1, HSPRO2, HTA10, HTR11, HWS, ICK5, ICME-LIKE1, ICME-LIKE2, IDN2, ILR1, ILR3,
INT1, INV-E, INVH, IPP1, IQD24, IREG2, JAZ1, JAZ3, JMJ18, KCS21, KCS7, KEA4, KIWI, KP1, KRP6, LACS4, LAX1, LBD11, LBD18, LDOX, LEA4-5, LGT8, LGT9, LIG1, LOG3,
LOG4, LOX5, LOX6, LRP1, LSD1, LTP6, LUT2, LYK5, MAF5, MAN7, MAP1B, MAP70-1, MAPKKK14, MAPKKK16, MAPKKK19, MCA2, MCM3, MED10A, MED19A, MEF9, MEKK1, MES1, Mik, MIOX1, MIOX2,
MIPS1, MIPS2, MIR156a, MIR399e, MIR848, MKK4, MKK5, MLO1, MLO8, MLP-300B, MOR1, MPC, MRH2, MSL6, MUB4, MYB10, MYB101, MYB12, MYB30, MYB70, MYBC1, MYBR1, MYC2, NAC061, NAC062,
NAC089, NAC090, NAD-ME2, NADK2, NAGS1, NAP5, NCRK, NdhT, NDPK2, NET4B, NF-YA3, NF-YB13, NF-YB2, NF-YC8, NHL2, NHL3, NIC2, NIC3, NIT3, NPX1, NRT1.7, NSP1, NTMC2T6.2, NUDT21, NUDT24,
NUDT4, NUDX14, NVL, OASA1, OGG1, OHP2, ORA47, PA2, PAHX, PAM1, PAO1, PAPS1, PAPS2, PAPS3, PARP1, PBRP, PCK2, PD1, PDC3, PEPR1, PERK1, PERK5, PERK8, PERK9, PEX11E,
PFD3, PFS2, PG2, PGR5-LIKE A, PHS1, PHT1;7, PIA1, PIPK11, PIRL1, PKT4, PLDBETA1, PLDGAMMA2, PLP3b, PLS, PME1, PMZ, PnsB2, PP2-A8, PP2-B2, PP2-B6, PP7, PPI1, PQL3, PRA1.B3, PRK1,
PRK5, PSK2, PTI1-4, PUB9, PUX3, PUX4, PVA12, RAB18, RABA1c, RABA1g, RABA6a, RABH1c, RABH1e, RAD23A, RAD51B, RALFL13, RALFL33, RAN-1, RAN3, RbcX1, RCN1, RD26, RDM4, RFC3, RGLG4,
RGP2, RHA1, RING1, RLP32, ROPGEF4, RP2, RPK2, RPL18, RPN12b, RR18, RRP41, RTFL12, RTFL6, RTFL7, RVE8, RWA2, SAMDC, SAR1, SCAMP3, SCAR4, SDG38, SDH2-2, SEC15B, SEC22, SFC,
SHH1, SHL1, SIB2, SIG4, SIP1, SIR, SK10, SK8, SKdZeta, SKIP2, sks17, SNF7.1, SOB5, SOUL-1, SPDS1, SPHK1, SPL1, SPL8, SPPL4, SQE3, SRC2, SRO5, SRS2, SRS6, SSP4,
STN1, STP11, SULTR3;4, SUR1, SWI1, SYP122, SYP21, SYP23, SYP42, SYP51, SZF1, TAF15b, TAF4B, TAPX, TBL10, TBP1, TBP2, TCH2, TCH4, TCP11, TERT, TET8, TET9, TGH, TIC55-II,
TIM, TIM17-1, TIM23-3, TIP, TMAC2, TMM, TOM1, TOPP6, TOPP9, TPI, TPLATE, TPPF, TPPI, TPR14, TPS7, TRB1, TRM21, TRM23, TRM31, TRX1, TSO2, TTG2, TUA3, UBA1, UBC10,
UBC33, UBC9, UBP25, UBQ11, UGT76C2, UGT76E1, UGT85A4, UMAMIT20, UMAMIT7, UTR1, UTR2, VAMP712, VAP27-1, VPS20.1, VPS20.2, VSR5, VTC5, WDR55, WIH2, WIP3, WRKY13, WRKY25, WRKY28, WRKY29, WRKY38,
WRKY46, WRR4, XLG3, XRCC2, XT1, XTH26, YCF37, YLMG1-2, YLS8, ZF2, ZYP1a
